Organism: Mus musculus
Source: CellMarker 2.0
Tissue: Muscle
Condition: normal

Marker genes (5):
- Pax3 (paired box 3): experiment (PMID 32820662)
- Pax7 (paired box 7): experiment (PMID 34815310)
- Des (desmin): experiment (PMID 34341534)
- Myf5 (myogenic factor 5): experiment (PMID 32820662, 34341534)
- Myod1 (myogenic differentiation 1): experiment (PMID 32023464)

Cell type: Satellite cell, Muscle
Cell Ontology: CL:0000514
Papers: Reservoir of Fibroblasts Promotes Recovery From Limb Ischemia. Circulation 2020 (PMID 32820662) | Heterogeneity of Satellite cell Implicates DELTA1/NOTCH2 Signaling in Self-Renewal. Cell reports 2020 (PMID 32023464) | Degenerative and regenerative pathways underlying Duchenne muscular dystrophy revealed by single-nucleus RNA sequencing. Proceedings of the National Academy of Sciences of the United States of America 2020 (PMID 33148801) | Computational reconstruction of the signalling networks surrounding implanted biomaterials from single-cell transcriptomics. Nature biomedical engineering 2021 (PMID 34341534) | Human and rat skeletal muscle single-nuclei multi-omic integrative analyses nominate causal cell types, regulatory elements, and SNPs for complex traits. Genome research 2021 (PMID 34815310)
